Curated Gene Ontology annotations of one organism
Evidence codes: ISS sequence or structural similarity

plasma membrane (cellular component, GO:0005886)
- fluC (Fluoride-specific ion channel FluC): located in, ISS

protein homodimerization activity (molecular function, GO:0042803)
- hemF (Oxygen-dependent coproporphyrinogen-III oxidase): enables, ISS

transaldolase activity (molecular function, GO:0004801)
- tal (Transaldolase): enables, ISS

Organism: Prochlorococcus marinus str. MIT 9301
